Organism: Homo sapiens
Source: Harmonizome dataset TISSUES Text-mining Tissue Protein Expression Evidence Scores
Set type: tissue
Association: protein-tissue associations from automated text-mining of biomedical literature
Measurement: association by text-mining

Genes (15):
- RALB (RAS like proto-oncogene B)
- CLEC1B (C-type lectin domain family 1 member B)
- LCP2 (lymphocyte cytosolic protein 2)
- VAV1 (vav guanine nucleotide exchange factor 1)
- TBX21 (T-box transcription factor 21)
- MLX (MAX dimerization protein MLX)
- GATA3 (GATA binding protein 3)
- PDPN (podoplanin)
- VEGFC (vascular endothelial growth factor C)
- ALB (albumin)
- RAC3 (Rac family small GTPase 3)
- RAC1 (Rac family small GTPase 1)
- ELANE (elastase, neutrophil expressed)
- CCR5 (C-C motif chemokine receptor 5)
- FTL (ferritin light chain)

Gene set: blood-lymph
Lymph exuded from the blood vessels and not derived from the fluid in the tissue spaces. (BRENDA Tissue and Enzyme Source Ontology, BTO_0000679)
